SETD2 (SET domain containing 2, histone lysine methyltransferase)
Homo sapiens, TransmiR v3, literature

Activated microRNAs (1):
- hsa-mir-196a-1: U87MG, ChIP; PMID 33469841
